Relations of Homo sapiens DHX9 in curated interaction databases, through Pathway Commons (part 1 of 2)

DHX9 interacts with AAR2 (BioGRID) [PMID 28515276]; AATF (BioGRID) [PMID 31363146]; ABCB1 (BioGRID) [PMID 14769796]; ABCD3 (BioGRID) [PMID 26344197]; ABCF1 (DIP/BioGRID) [PMID 22863883, 26751641]; ACE (IntAct) [PMID 24502978]; ACE2 (BioGRID) [PMID 36057605]; ACIN1 (BioGRID) [PMID 22939629]; ACOT7 (IntAct) [PMID 24502978]; ACSBG1 (IntAct) [PMID 24502978]; ACTA1 (BioGRID) [PMID 11687588]; ACTB (BioGRID) [PMID 19309309, 35831314]; ACTN4 (BioGRID) [PMID 35831314]; ADAR (IntAct/BioGRID) [PMID 22751105, 22810585, 35271311, 35831314]; AGO1 (IntAct/DIP/BioGRID) [PMID 17932509, 19955415]; AGO2 (IntAct/DIP/BioGRID) [PMID 17531811, 17932509, 19955415, 26902284, 35831314]; AGR2 (BioGRID) [PMID 30575818]; AHSA1 (IntAct) [PMID 24502978]; AKAP8L (BioGRID) [PMID 10748171, 11402034]; AKAP9 (IntAct/BioGRID) [PMID 30021884]; ALYREF (BioGRID) [PMID 26344197]; ANKRD55 (BioGRID) [PMID 31620119]; ANLN (BioGRID) [PMID 31586073]; AP2A1 (DIP) [PMID 26751641]; APBB1 (BioGRID) [PMID 16055720].
DHX9 interacts with API5 (BioGRID) [PMID 27684187]; AR (BioGRID) [PMID 32814769, 35785414]; ARAF (BioGRID) [PMID 29777862]; ARF6 (IntAct) [PMID 17353931]; ARGLU1 (BioGRID) [PMID 35271311]; ARHGDIA (IntAct/BioGRID) [PMID 17353931]; ARIH2 (BioGRID) [PMID 31253590]; ARL10 (BioGRID) [PMID 35844135]; ARL8B (BioGRID) [PMID 35844135]; ARMC5 (BioGRID) [PMID 35687106]; ATAD2 (IntAct) [PMID 24502978]; ATF1 (BioGRID) [PMID 29884807, 35271311, 35831314]; ATG13 (BioGRID) [PMID 35271311]; ATG16L1 (BioGRID) [PMID 30196744]; ATG4B (BioGRID) [PMID 35271311]; ATG5 (BioGRID) [PMID 33024031]; ATP1A1 (BioGRID) [PMID 35681168]; ATP5F1B (BioGRID) [PMID 35831314]; ATP5PO (IntAct/BioGRID) [PMID 30021884]; ATXN2 (BioGRID) [PMID 35831314]; AURKA (IntAct/BioGRID) [PMID 23443559, 25852190]; AURKB (BioGRID) [PMID 31586073]; BAG1 (BioGRID) [PMID 34428256]; BAG2 (IntAct) [PMID 18457437]; BAP1 (BioGRID) [PMID 35446349].
DHX9 interacts with BGLT3 (BioGRID) [PMID 32347575]; BIN1 (BioGRID) [PMID 31815296]; BIRC2 (BioGRID) [PMID 19893574]; BIRC3 (BioGRID) [PMID 30948266]; BMP4 (BioGRID) [PMID 27684187]; BRCA1 (BioGRID/HPRD) [PMID 9662397, 12592385, 26831064]; BRD4 (BioGRID) [PMID 31239290, 32416067]; BRD7 (BioGRID) [PMID 30940648]; BTF3 (BioGRID) [PMID 33644029]; BTRC (BioGRID) [PMID 36199071]; C19orf53 (DIP) [PMID 26751641]; C1QBP (IntAct) [PMID 26184334, 28565870]; CAND1 (IntAct/BioGRID) [PMID 21145461]; CAPRIN1 (BioGRID) [PMID 35271311]; CAPZB (BioGRID) [PMID 35271311]; CAVIN1 (BioGRID) [PMID 22939629]; CCAT1 (BioGRID) [PMID 34431227]; CCDC8 (BioGRID) [PMID 24711643]; CCNF (BioGRID) [PMID 33729478, 36114006]; CD247 (IntAct) [PMID 24502978]; CDC5L (BioGRID) [PMID 26344197]; CDK2 (BioGRID) [PMID 21319273]; CDK4 (HPRD) [PMID 11254741]; CDK5 (HPRD) [PMID 11254741]; CDK9 (BioGRID) [PMID 26209609].
DHX9 interacts with CDKN1A (HPRD) [PMID 11254741]; CEP135 (IntAct) [PMID 35709258]; CEP170 (IntAct) [PMID 35709258]; CEP192 (IntAct) [PMID 35709258]; CEP250 (BioGRID) [PMID 23443559]; CEP63 (IntAct) [PMID 35709258]; CFLAR (IntAct) [PMID 24502978]; CFTR (IntAct) [PMID 29924966, 31324722, 36012204]; CHD1 (DIP) [PMID 26751641]; CHD3 (BioGRID) [PMID 28977666]; CHD4 (BioGRID) [PMID 28977666]; CHEK2 (IntAct/BioGRID) [PMID 23178491]; CHERP (BioGRID) [PMID 35271311]; CHMP4B (BioGRID) [PMID 31586073]; CIC (BioGRID) [PMID 29844126]; CIT (BioGRID) [PMID 31586073]; CMTR1 (BioGRID) [PMID 30320910]; CNBP (IntAct/BioGRID) [PMID 17353931]; COG8 (HPRD) [PMID 11149922]; COPB2 (DIP) [PMID 26751641]; COPS5 (IntAct/BioGRID) [PMID 21145461]; CPSF6 (BioGRID) [PMID 35271311]; CRB1 (IntAct) [PMID 26184334]; CRK (BioGRID) [PMID 22939629]; CRY1 (IntAct) [PMID 23133559].
DHX9 interacts with CSDE1 (BioGRID) [PMID 35831314]; CTBP1 (IntAct) [PMID 31041561]; CTCF (BioGRID) [PMID 30459231, 35271311]; CTNNAL1 (BioGRID) [PMID 35271311]; CTNNB1 (BioGRID) [PMID 16230076, 27684187]; CUL1 (IntAct/BioGRID) [PMID 21145461]; CUL2 (IntAct/BioGRID) [PMID 21145461]; CUL3 (IntAct/BioGRID) [PMID 21145461, 35563538]; CUL4A (IntAct/BioGRID) [PMID 21145461]; CUL4B (IntAct/BioGRID) [PMID 21145461, 28225217]; CUL5 (IntAct/BioGRID) [PMID 21145461]; CUL7 (BioGRID) [PMID 24711643]; CUL9 (BioGRID) [PMID 33705438]; CWF19L2 (BioGRID) [PMID 35271311]; CYLD (BioGRID) [PMID 27591049]; CYTOR (BioGRID) [PMID 33282727]; DCP1B (IntAct) [PMID 26184334]; DCPS (BioGRID) [PMID 29478914]; DCUN1D1 (IntAct/BioGRID) [PMID 21145461]; DDR2 (IntAct/BioGRID) [PMID 35384245]; DDRGK1 (BioGRID) [PMID 32160526, 32807901]; DDX1 (BioGRID) [PMID 22863883]; DDX17 (BioGRID/HPRD) [PMID 15848144, 22939629, 35271311, 35831314]; DDX20 (BioGRID/HPRD) [PMID 11149922]; DDX21 (IntAct/BioGRID) [PMID 15034300, 35271311, 35831314].
DHX9 interacts with DDX23 (HPRD) [PMID 15848144]; DDX24 (DIP) [PMID 26751641]; DDX39B (BioGRID) [PMID 32989256]; DDX3X (IntAct) [PMID 23986595]; DDX41 (IntAct) [PMID 25920683]; DDX5 (IntAct/BioGRID/HPRD) [PMID 15848144, 22365833, 26344197, 35271311, 35831314]; DDX50 (HPRD) [PMID 15034300]; DDX6 (IntAct/BioGRID) [PMID 26184334, 35271311]; DGCR8 (BioGRID) [PMID 17765891]; DHX30 (BioGRID) [PMID 35271311]; DHX36 (BioGRID) [PMID 35271311]; DICER1 (IntAct/DIP/BioGRID) [PMID 17531811, 19955415, 21858095, 35271311]; DIDO1 (BioGRID) [PMID 30931476]; DIMT1 (BioGRID) [PMID 27684187]; DLAT (BioGRID) [PMID 31536960]; DNAJC15 (BioGRID) [PMID 33957083]; DNAJC2 (BioGRID) [PMID 33957083]; DNAJC8 (BioGRID) [PMID 33957083]; DNASE1L3 (IntAct) [PMID 24502978]; DNHD1 (IntAct) [PMID 24502978]; DNMT3B (IntAct/BioGRID) [PMID 30021884]; DOT1L (BioGRID) [PMID 35850772]; DRG1 (BioGRID) [PMID 35271311]; DUX4 (IntAct/BioGRID) [PMID 26816005]; E2F3 (IntAct) [PMID 22157815].
DHX9 interacts with ECT2 (BioGRID) [PMID 31586073]; EDC3 (IntAct) [PMID 26184334]; EED (BioGRID) [PMID 24457600]; EEF1G (IntAct) [PMID 24502978]; EFTUD2 (BioGRID/HPRD) [PMID 15848144, 22939629, 28515276]; EGFR (IntAct/BioGRID) [PMID 24780295]; EIF1 (BioGRID) [PMID 26344197]; EIF1B (BioGRID) [PMID 26344197]; EIF2AK2 (IntAct/BioGRID) [PMID 19229320, 21903422, 35271311]; EIF2B2 (BioGRID) [PMID 22863883]; EIF2B3 (BioGRID) [PMID 22863883]; EIF2S3 (BioGRID) [PMID 35271311]; EIF3G (BioGRID) [PMID 35831314]; EIF4ENIF1 (IntAct) [PMID 26184334]; EIF5A (IntAct) [PMID 24502978]; EIF6 (BioGRID) [PMID 22939629]; ELAVL1 (BioGRID/HPRD) [PMID 15848144, 29395067, 35271311, 35831314]; EMC8 (BioGRID) [PMID 35271311]; EMC9 (BioGRID) [PMID 35271311]; EMD (BioGRID) [PMID 22939629]; ENY2 (BioGRID) [PMID 35271311]; EP300 (BioGRID) [PMID 33742100]; EPB41 (IntAct) [PMID 17353931]; EPRS1 (BioGRID) [PMID 35831314]; ERCC8 (BioGRID) [PMID 34581821].
DHX9 interacts with ESR1 (IntAct/BioGRID) [PMID 20348541, 21182205, 33731348]; EWSR1 (IntAct/BioGRID) [PMID 16740692, 24502978, 24999758, 29884807]; EXOC2 (BioGRID) [PMID 35831314]; EXOC3 (BioGRID) [PMID 35831314]; EZH2 (BioGRID) [PMID 24457600, 36517590]; FAM120A (BioGRID) [PMID 33961781, 35271311]; FANCD2 (BioGRID) [PMID 31180492]; FBL (HPRD) [PMID 15848144]; FBP1 (BioGRID) [PMID 32041737]; FBXL6 (BioGRID) [PMID 33568778]; FBXO42 (BioGRID) [PMID 36129980]; FBXO46 (BioGRID) [PMID 23658844]; FBXO6 (BioGRID) [PMID 22268729]; FBXO7 (BioGRID) [PMID 27503909]; FBXW11 (BioGRID) [PMID 25332235]; FBXW4 (BioGRID) [PMID 23658844]; FBXW7 (BioGRID) [PMID 33658012]; FLII (BioGRID) [PMID 22863883]; FMR1 (IntAct/BioGRID) [PMID 26949739]; FN1 (BioGRID) [PMID 19738201]; FOXC1 (BioGRID) [PMID 34551306]; FOXO1 (BioGRID) [PMID 36964488]; FRAS1 (IntAct/BioGRID) [PMID 30021884]; FUS (IntAct/BioGRID) [PMID 27460707, 29884807, 35271311, 35831314]; FXR2 (IntAct) [PMID 26184334].
DHX9 interacts with FZR1 (BioGRID) [PMID 33306668]; G3BP1 (IntAct) [PMID 26184334]; G3BP2 (IntAct/BioGRID) [PMID 26184334, 35271311]; GABARAP (IntAct) [PMID 20562859]; GABARAPL1 (IntAct) [PMID 20562859]; GABARAPL2 (IntAct) [PMID 20562859]; GAPDH (BioGRID) [PMID 35831314]; GBP6 (IntAct/BioGRID) [PMID 30021884]; GEMIN2 (BioGRID/HPRD) [PMID 11149922]; GEMIN4 (BioGRID/HPRD) [PMID 11149922]; GGH (IntAct/BioGRID) [PMID 30021884]; GLDC (BioGRID) [PMID 34244482]; GLYR1 (BioGRID) [PMID 22939629]; GRB2 (IntAct) [PMID 12577067]; GRIA4 (BioGRID) [PMID 20131911]; GRK5 (BioGRID) [PMID 22952844]; GRSF1 (BioGRID) [PMID 32877691]; GRWD1 (BioGRID) [PMID 29991511]; GSPT1 (BioGRID) [PMID 35271311]; GTF2B (BioGRID/HPRD) [PMID 11149922]; GTPBP10 (BioGRID) [PMID 35831314]; H1-10 (HPRD) [PMID 15848144]; H1-2 (HPRD) [PMID 15848144]; H2AC4 (BioGRID) [PMID 27248496]; H2AC8 (BioGRID) [PMID 27248496].
DHX9 interacts with H2AX (BioGRID) [PMID 15613478, 35831314]; H2AZ2 (IntAct) [PMID 24502978]; H2BC3 (BioGRID) [PMID 22939629, 27248496]; H4C1 (IntAct/BioGRID) [PMID 24502978, 27248496, 30804502]; H4C11 (IntAct/BioGRID) [PMID 24502978, 27248496, 30804502]; H4C12 (IntAct/BioGRID) [PMID 24502978, 27248496, 30804502]; H4C13 (IntAct/BioGRID) [PMID 24502978, 27248496, 30804502]; H4C14 (IntAct/BioGRID) [PMID 24502978, 27248496, 30804502]; H4C15 (IntAct/BioGRID) [PMID 24502978, 27248496, 30804502]; H4C16 (IntAct/BioGRID) [PMID 24502978, 27248496, 30804502]; H4C2 (IntAct/BioGRID) [PMID 24502978, 27248496, 30804502]; H4C3 (IntAct/BioGRID) [PMID 24502978, 27248496, 30804502]; H4C4 (IntAct/BioGRID) [PMID 24502978, 27248496, 30804502]; H4C5 (IntAct/BioGRID) [PMID 24502978, 27248496, 30804502]; H4C6 (IntAct/BioGRID) [PMID 24502978, 27248496, 30804502]; H4C8 (IntAct/BioGRID) [PMID 24502978, 27248496, 30804502]; H4C9 (IntAct/BioGRID) [PMID 24502978, 27248496, 30804502]; HDAC5 (BioGRID) [PMID 21081666]; HDAC6 (BioGRID) [PMID 35676659]; HDGF (IntAct/BioGRID) [PMID 21907836]; HDLBP (BioGRID/HPRD) [PMID 15723802, 35831314]; HEATR3 (BioGRID) [PMID 35271311]; HELQ (BioGRID) [PMID 22939629]; HEXIM1 (BioGRID) [PMID 17531811, 29845934]; HLA-B (IntAct) [PMID 17353931].
DHX9 interacts with HNRNPA0 (BioGRID) [PMID 22863883, 35271311]; HNRNPA1 (IntAct/BioGRID/HPRD) [PMID 15848144, 22446626, 22863883, 25324306, 26496610, 34079125 and 2 more]; HNRNPA2B1 (IntAct/BioGRID/HPRD) [PMID 15848144, 18519039, 35271311, 35831314]; HNRNPA3 (IntAct/BioGRID/HPRD) [PMID 15848144, 24502978, 35271311]; HNRNPAB (BioGRID) [PMID 35271311, 35831314]; HNRNPC (IntAct/BioGRID/HPRD) [PMID 11687588, 14704337, 15034300, 15848144, 35271311, 35831314]; HNRNPCL2 (IntAct) [PMID 24502978]; HNRNPD (BioGRID) [PMID 35271311, 35831314]; HNRNPDL (BioGRID) [PMID 35271311]; HNRNPF (BioGRID) [PMID 22939629, 35271311]; HNRNPH1 (IntAct/BioGRID) [PMID 24502978, 35271311, 35831314]; HNRNPH3 (BioGRID) [PMID 35271311]; HNRNPK (IntAct/BioGRID/HPRD) [PMID 15848144, 22365833, 35271311]; HNRNPL (BioGRID/HPRD) [PMID 15848144, 35271311, 35831314]; HNRNPM (BioGRID) [PMID 22863883, 35271311]; HNRNPR (BioGRID/HPRD) [PMID 15848144, 26344197, 35271311, 35831314]; HNRNPU (IntAct/BioGRID/HPRD) [PMID 15848144, 21849455, 22751105, 22863883, 24502978, 26496610 and 2 more]; HNRNPUL1 (BioGRID) [PMID 35271311]; HNRNPUL2 (BioGRID) [PMID 35271311]; HSD17B4 (BioGRID) [PMID 31536960]; HSF1 (BioGRID) [PMID 35831314, 36339263]; HSP90AA1 (IntAct) [PMID 26184334]; HSPA1A (BioGRID) [PMID 35831314]; HSPA1B (BioGRID) [PMID 35831314]; HSPA4L (BioGRID) [PMID 26344197].
DHX9 interacts with HSPA5 (BioGRID) [PMID 26344197, 35831314]; HSPA7 (BioGRID) [PMID 35831314]; HSPA8 (BioGRID) [PMID 27684187, 35831314]; IFI16 (BioGRID) [PMID 31665637]; IFI44L (HPRD) [PMID 15848144]; IGF2BP1 (IntAct/BioGRID) [PMID 19029303, 35271311]; IGF2BP2 (BioGRID) [PMID 35271311]; IGF2BP3 (BioGRID) [PMID 22863883, 35271311]; IKZF1 (BioGRID) [PMID 35583604]; IKZF3 (BioGRID) [PMID 35583604]; IL7R (BioGRID) [PMID 23151878]; ILF2 (IntAct/BioGRID) [PMID 22863883, 22939629, 23986595, 35271311, 35831314]; ILF3 (IntAct/BioGRID/HPRD) [PMID 12946349, 22751105, 22939629, 23986595, 31536960, 35271311 and 1 more]; INO80B (BioGRID) [PMID 28561026]; INPP5A (IntAct/BioGRID) [PMID 30021884]; INTS13 (BioGRID) [PMID 35831314]; IQANK1 (IntAct) [PMID 24502978]; ISG15 (BioGRID) [PMID 33024031]; ITFG1 (BioGRID) [PMID 25437307]; IVNS1ABP (IntAct/BioGRID) [PMID 23825951, 26184334]; JUN (IntAct/BioGRID/HPRD) [PMID 11823437, 25609649]; KCNV1 (IntAct/BioGRID) [PMID 30021884]; KCTD9 (BioGRID) [PMID 36055981]; KDF1 (BioGRID) [PMID 32239614]; KDM1A (IntAct/DIP) [PMID 26751641].
DHX9 interacts with KHDRBS1 (IntAct/BioGRID/HPRD) [PMID 10951562, 22365833, 35271311]; KIF14 (BioGRID) [PMID 31586073]; KIF20A (BioGRID) [PMID 31586073]; KIF23 (BioGRID) [PMID 31586073]; KIF2A (DIP) [PMID 26751641]; KIF5B (BioGRID) [PMID 22939629]; KRAS (BioGRID) [PMID 27684187]; L1TD1 (IntAct/BioGRID) [PMID 22162396, 25702638]; LARP1 (IntAct) [PMID 23986595]; LARP7 (BioGRID) [PMID 26725010, 29845934, 35271311]; LBR (BioGRID) [PMID 22939629]; LGALS9 (BioGRID) [PMID 31995728]; LGR4 (BioGRID) [PMID 24639526]; LIN28A (IntAct) [PMID 34816099]; LINC00173 (IntAct/BioGRID) [PMID 30021884]; LINC01554 (BioGRID) [PMID 30809309]; LMTK2 (IntAct/BioGRID) [PMID 35384245]; LOXL2 (BioGRID) [PMID 31409639]; LRPPRC (IntAct/BioGRID) [PMID 24502978, 31536960]; LRRC31 (BioGRID) [PMID 33005030]; LRRC59 (BioGRID) [PMID 32788342]; LRRFIP1 (BioGRID) [PMID 22863883]; LRRK2 (IntAct) [PMID 31046837]; LSM12 (IntAct) [PMID 26184334]; LSM14A (IntAct) [PMID 26184334].
DHX9 interacts with LSM14B (IntAct) [PMID 26184334]; LSM2 (IntAct) [PMID 26184334]; LTK (IntAct/BioGRID) [PMID 35384245]; LYAR (IntAct/BioGRID) [PMID 17353931]; MACROD1 (BioGRID) [PMID 25735744]; MACROH2A1 (IntAct) [PMID 24502978]; MAFB (BioGRID) [PMID 31822558]; MAGEA3 (BioGRID) [PMID 31267705]; MAGEB2 (BioGRID) [PMID 33961781]; MAGEL2 (BioGRID) [PMID 34265304]; MALAT1 (BioGRID) [PMID 28973437]; MAP1LC3A (IntAct) [PMID 20562859]; MAP1LC3B (IntAct/BioGRID) [PMID 20562859, 33545068]; MAP2 (BioGRID) [PMID 22863883]; MAP2K3 (BioGRID) [PMID 27684187]; MAP3K1 (IntAct) [PMID 14743216]; MAP3K14 (IntAct) [PMID 14743216]; MAP7 (BioGRID) [PMID 22863883]; MAPK13 (IntAct) [PMID 19135240]; MAPT (IntAct) [PMID 26269332, 35063084]; MARCHF6 (BioGRID) [PMID 34512155]; MATN2 (BioGRID) [PMID 27684187]; MATR3 (IntAct/BioGRID) [PMID 26496610, 29511296, 29884807]; MBD2 (BioGRID/HPRD) [PMID 12665568]; MBD4 (BioGRID) [PMID 31476572].
DHX9 interacts with MBNL1 (BioGRID) [PMID 21900255]; MCM2 (BioGRID) [PMID 25963833]; MCM5 (BioGRID) [PMID 25963833]; MCRIP2 (IntAct) [PMID 26184334]; MDM2 (BioGRID) [PMID 24147044, 24798327, 30518908]; MEN1 (BioGRID) [PMID 35850772]; MEPCE (BioGRID) [PMID 17643375, 29845934]; METAP2 (BioGRID) [PMID 35271311]; METTL14 (IntAct/BioGRID) [PMID 29507755]; MEX3C (IntAct/BioGRID) [PMID 22863774, 28982131]; MKI67 (HPRD) [PMID 15848144]; MOSPD2 (IntAct) [PMID 29858488]; MOV10 (BioGRID) [PMID 22658674]; MRE11 (BioGRID) [PMID 22863883]; MSX2 (BioGRID) [PMID 35356984]; MT-CO2 (BioGRID) [PMID 30021884]; MTDH (IntAct/BioGRID) [PMID 34591612]; MTF1 (BioGRID) [PMID 28416769]; MTHFD1 (DIP) [PMID 26751641]; MTREX (BioGRID) [PMID 35271311]; MVP (BioGRID) [PMID 22939629]; MYC (BioGRID) [PMID 29467282, 35013218, 36424410]; MYCN (BioGRID) [PMID 35013218]; NAA15 (BioGRID) [PMID 26344197]; NAP1L1 (IntAct) [PMID 24502978].
DHX9 interacts with NCAPH (BioGRID) [PMID 35271311]; NCBP1 (IntAct/BioGRID) [PMID 32960270, 35271311, 35831314]; NCL (BioGRID/HPRD) [PMID 15848144, 22751105, 27049334, 35831314]; NDN (IntAct/BioGRID) [PMID 32529326]; NDUFAF4 (BioGRID) [PMID 22939629]; NEDD8 (IntAct/BioGRID) [PMID 21145461]; NEIL3 (BioGRID) [PMID 31980815]; NEK4 (IntAct/BioGRID) [PMID 25798074]; NELFB (BioGRID) [PMID 22863883]; NFIA (BioGRID) [PMID 22939629]; NFKB2 (IntAct) [PMID 14743216]; NFX1 (BioGRID) [PMID 31059266]; NGB (BioGRID) [PMID 31405213]; NIPBL (BioGRID) [PMID 35271311]; NIPSNAP2 (DIP) [PMID 26751641]; NKRF (BioGRID) [PMID 35271311]; NLGN1 (IntAct) [PMID 24502978]; NLRP7 (BioGRID) [PMID 33838681]; NMT1 (BioGRID) [PMID 22863883]; NOLC1 (IntAct/HPRD) [PMID 15848144, 24502978]; NONO (BioGRID/HPRD) [PMID 15848144, 31815296]; NOP2 (HPRD) [PMID 15848144]; NOP56 (IntAct/BioGRID) [PMID 12777385, 22939629, 26496610]; NPM1 (IntAct/HPRD) [PMID 15848144, 24502978]; NPRL2 (HPRD) [PMID 10748171].
DHX9 interacts with NR2C2 (BioGRID) [PMID 30463901]; NSD3 (BioGRID) [PMID 35271311]; NSRP1 (BioGRID) [PMID 35831314]; NSUN5P2 (IntAct) [PMID 24502978]; NTRK1 (BioGRID) [PMID 25921289]; NUDCD2 (BioGRID) [PMID 32665550]; NUP205 (IntAct) [PMID 24502978]; NUPR1 (BioGRID) [PMID 32780723]; NUTM2F (IntAct) [PMID 35016035]; NXF1 (IntAct/BioGRID/HPRD) [PMID 10924507, 18596238, 20123736, 22658674, 22939629]; OBSL1 (BioGRID) [PMID 24711643]; OCRL (IntAct/BioGRID) [PMID 27173435]; ODF2 (IntAct) [PMID 35709258]; OGA (HPRD) [PMID 16169070]; OGT (BioGRID) [PMID 32994395]; OTUD3 (BioGRID) [PMID 31266968]; PA2G4 (BioGRID) [PMID 19037095]; PABPC1 (IntAct/BioGRID) [PMID 26184334, 35831314]; PABPC4 (BioGRID) [PMID 35831314]; PABPN1 (IntAct/BioGRID) [PMID 23986595, 35271311, 35831314]; PAK4 (IntAct) [PMID 29100370]; PAN2 (BioGRID) [PMID 23398456]; PARP1 (HPRD) [PMID 15848144]; PARS2 (BioGRID) [PMID 31536960]; PATL1 (IntAct) [PMID 26184334].
DHX9 interacts with PCBP1 (BioGRID) [PMID 27684187]; PCDH7 (BioGRID) [PMID 36762613]; PCNA (BioGRID/HPRD) [PMID 11254741, 12171929]; PDHX (BioGRID) [PMID 31536960]; PDPK1 (IntAct/BioGRID) [PMID 31980649]; PDZD8 (BioGRID) [PMID 35271311]; PHB1 (BioGRID) [PMID 27025967]; PHF1 (BioGRID) [PMID 18385154]; PIAS1 (BioGRID/HPRD) [PMID 15848144, 34537242]; PIH1D1 (BioGRID) [PMID 28515276]; PIK3R6 (IntAct/BioGRID) [PMID 30021884]; PINK1 (BioGRID) [PMID 31300519]; PINX1 (IntAct) [PMID 17353931]; PLCB4 (DIP) [PMID 26751641]; PLEKHA4 (BioGRID) [PMID 31091453]; PMEPA1 (BioGRID) [PMID 31605013]; POC5 (IntAct) [PMID 35709258]; POLD1 (BioGRID) [PMID 15995249]; POLR2A (BioGRID/HPRD) [PMID 11149922, 12665568, 19309309, 26902284, 29884807, 35831314]; PPARG (BioGRID) [PMID 30699358]; PPIB (BioGRID) [PMID 22939629]; PPIE (BioGRID) [PMID 27684187]; PPP1CB (IntAct/BioGRID) [PMID 26496610]; PPT1 (BioGRID) [PMID 26217791]; PRC1 (BioGRID) [PMID 31586073].
DHX9 interacts with PRDX1 (DIP) [PMID 26751641]; PRKACB (BioGRID) [PMID 34244791]; PRKDC (IntAct/BioGRID/HPRD) [PMID 15613478, 15848144, 24502978, 35831314]; PRKN (BioGRID) [PMID 32929329, 35256949, 35509820]; PRKRA (BioGRID) [PMID 35271311]; PRMT1 (IntAct/BioGRID/HPRD) [PMID 11850402, 15084609, 34728620, 35271311]; PRMT8 (IntAct/BioGRID) [PMID 26186194, 28514442, 33961781]; PRPF40A (BioGRID) [PMID 16055720]; PRPF8 (IntAct/BioGRID/HPRD) [PMID 15034300, 15848144, 22939629, 28515276, 35831314]; PSEN1 (BioGRID) [PMID 22939629]; PSMA5 (BioGRID) [PMID 34831298]; PSMD13 (BioGRID) [PMID 22863883]; PSMD14 (BioGRID) [PMID 30745168]; PSMD8 (BioGRID) [PMID 22863883]; PSME3 (BioGRID) [PMID 29934401]; PSPC1 (BioGRID) [PMID 35271311]; PTEN (BioGRID) [PMID 31685992]; PWP2 (IntAct) [PMID 24502978]; QARS1 (BioGRID) [PMID 22863883]; RAB1A (IntAct) [PMID 24502978]; RAB5A (IntAct/BioGRID) [PMID 31980649]; RAB5B (BioGRID) [PMID 22939629]; RABGEF1 (BioGRID) [PMID 35831314]; RACK1 (BioGRID) [PMID 35271311]; RAD21 (BioGRID) [PMID 22145905].